Disease: lissencephaly 9 with complex brainstem malformation
Species: Xenopus laevis
Database: Alliance of Genome Resources disease annotations
Description: A lissencephaly characterized by global developmental delay, impaired intellectual development with poor or absent speech, pachygyria, lissencephaly, and malformation of the brainstem that has material basis in heterozygous mutation in the MACF1 gene on chromosome 1p34.3.
Identifier: DOID:0112228
Synonyms: LIS9; lissencephaly 9; lissencephaly with brainstem hypoplasia; lissencephaly with decussation defect; posterior-predominant lissencephaly-broad flat pons and medulla-midline crossing defects syndrome; spectraplakinopathy type I
Parent terms: is a lissencephaly; is a autosomal dominant disease
Evidence codes: IEA electronic annotation

Associated genes (2):
- macf1.L (microtubule actin crosslinking factor 1 L homeolog): implicated via orthology, IEA based on MACF1 (Hsa)
- macf1.S (microtubule actin crosslinking factor 1 S homeolog): implicated via orthology, IEA based on MACF1 (Hsa)
